pancreatic adenosquamous carcinoma
Danio rerio, Alliance of Genome Resources disease annotations

A pancreatic ductal carcinoma that derives from squamous cells and gland-like cells.

Identifier: DOID:5637
Synonyms: adenosquamous carcinoma of pancreas; adenosquamous carcinoma of the pancreas
Parent terms: is a pancreatic ductal adenocarcinoma; is a adenosquamous carcinoma
Evidence codes: IEA electronic annotation

Associated genes (1):
- tgfb2 (transforming growth factor, beta 2): implicated via orthology, IEA based on TGFB2 (Hsa)
